# PITX1 (paired like homeodomain 1)

Organism: Homo sapiens
Source: ChEA3 tissue library, muscle
Content: genes co-expressed with the factor in samples of this tissue

Co-expressed genes (300):
PROK1, NPW, CCDC184, SH2D2A, KRT6B, SPINK6, KRT6C, KRT16, ODAPH, KRT16P5, SFN, EGR2, IGFL2, KRT14, STRA6, KRT16P4, SPRR2D, CILP2, IER2, KRT6A, NKD2, SPRR1B, PITX2, KRT17, KRT16P6,
SPRR1A, TYMP, TDO2, KRT16P3, CXCL14, AQP1, RSPO2, PKP3, FLT1, CSRNP1, ANO1, EGFL6, DUSP2, CNFN, GPX5, KRT16P1, LAMP5, ZBED2, KRT16P2, ARSI, SPRR2E, ARHGEF19, ARHGEF3, DKK2, TNFRSF18,
EGFLAM, CLDN4, DLK1, PDPN, CLDN17, STXBP6, GJB3, ELOVL2, LUM, GNAI1, KLK12, TMEM215, KANK4, WFDC1, GJB2, KCNK12, EGR4, TAFA5, DIO3, RP4-668E10.3, JUNB, OR7E91P, PRRX2, GJB5, EVX1,
TMEM190, SOX15, F3, LINGO2, AC009133.22, CHRDL2, TMEM63C, RP11-3L10.2, SERPINB5, CIMAP1B, TBX3, DUOXA1, LCN9, LRFN5, HOXA13, SERPINB3, KRT19P2, LAMC3, Z84721.4, GGT1, RP4-799G3.1, SLC17A9, MUCL1, PTHLH, NFKBIZ,
GPR20, KRT84, RBBP8NL, LEMD1, JUND, SLC22A3, BAIAP2L1, NECTIN4, GPR87, MLC1, VTN, RP4-730D4.1, RHOV, FAHD2P1, OXT, RP11-393M18.5, HOXD9, CTRB2, YIF1A, MCHR1, KLK14, SPINT1, FGFR2, PRAC2, RNF225,
TSHZ1, CREB3L1, DLX5, LRRC32, PTK7, AFAP1L2, APLNR, PCDH17, FBXL12, NR4A1, LGALS9C, BAMBI, VWA1, TRABD, RP11-546B8.6, MEST, HOXD11, NPY1R, ENTPD3, TBX4, SLC49A3, CTHRC1, GJB6, MMP28, SLITRK6,
MANSC4, BEGAIN, RP11-282M24.1, TEK, CMKLR1, LYPD3, RASGEF1A, FABP5, LGALS9B, CEBPD, KDF1, WNT6, TMPRSS11E, SLC39A2, SLC37A1, RP11-217O12.1, COL17A1, GADD45B, ADAMTS20, KCNA3, SST, KRTAP10-1, SLAMF8, DPPA2, GLCCI1,
CNIH2, SSX4, SSX4B, AC009014.3, H2AJ, HOXA11, MBNL3, CDKN1C, SERPINB13, SMYD3, TPST1, CDC42EP5, FOS, GPR152, LEF1, HOXD12, MIIP, GUCA1A, RP11-3L10.3, IL2RB, P3H1, GAS7, CLPSL2, TGFBR3L, CYBA,
ABT1, EGR1, MAGED4B, PMP22, RGS1, C2CD4C, ST8SIA4, RP3-377O6.2, ST6GALNAC3, DGAT2L7P, RSPO4, LIMD2, MAGED4, SMAD7, DUSP1, MMP23B, FNDC11, GABRQ, FAM89A, LY6G6D, RARB, TP53I13, SLC35A2, IQGAP2, KRT17P3,
IFNGR2, RP11-185O21.1, NR2F6, CTAGE3P, LY6G6C, ATF3, EPHX3, FOXF1, USP43, SPRR2B, ALOX12B, PRDX4, TMEM238, MSX1, BLOC1S4, PFN1P9, GALK1, L1CAM, TRIM29, MIER2, RP11-84C10.1, ARHGEF40, RP11-350D17.3, TSPAN15, HOXD10,
SCUBE1, TTLL6, SPEM2, HS3ST3B1, ATP7B, RP4-595K12.2, PARD6G, ENTREP2, SOWAHB, METTL26, EBPL, F10, ANXA8, BATF3, ATP12A, EGFL7, RP11-1053O12.1, ODAD3, COL6A4P2, SLC22A2, SDC1, HTRA3, TGFBR3, DRD4, SULT4A1,
EDARADD, CSNK1G2, CD40, ZNF317P1, CCDC33, MDFI, WDR18, AC013410.2, OR52K3P, RPP25, CNTFR, CLDN7, DLGAP3, IRF6, SSXP10, PRAC1, SEZ6L2, ZNF70P1, GRM8, SULT1C4, BSCL2, KLK13, MRGBP, IFITM1, DRD2
